Compounds and their targets, Probes & Drugs
Organism: Homo sapiens
Each line gives the genes, then the name.

TGM1 (covalent); TGM2 (covalent) -> PD139068
TGM1 (covalent); TGM2 (covalent) -> PD139070
TGM1 (covalent); TGM2 (covalent) -> PD139072
TGM1 (covalent); TGM2 (covalent) -> PD139074
TGM1 (covalent); TGM2 (covalent) -> PD139076
TGM1 (covalent); TGM2 (covalent) -> PD139078
TGM1 (covalent); TGM2 (covalent) -> PD139080
TGM1 (covalent); TGM2 (covalent) -> PD139082
TGM1 (covalent); TGM2 (covalent) -> PD139084
TGM1 (covalent); TGM2 (covalent) -> PD139085
TGM1 (covalent); TGM2 (covalent) -> PD139087
TGM1 (covalent); TGM2 (covalent) -> PD139089
TGM1 (covalent); TGM2 (covalent) -> PD139091
TGM1 (covalent); TGM2 (covalent) -> PD139093
TGM1 (covalent); TGM2 (covalent) -> PD139095
TGM1 (covalent); TGM2 (covalent) -> PD139097
TGM1 (covalent); TGM2 (covalent) -> PD139099
TGM1 (covalent); TGM2 (covalent) -> PD139101
TGM1 (covalent); TGM2 (covalent) -> PD139103
TGM1 (covalent); TGM2 (covalent) -> PD139105
TGM2 (biochemical pActivity 4.19); F12 (biochemical pActivity 4.64) -> PD218615
TGM2 (biochemical pActivity 4.57) -> PD060148
TGM2 (biochemical pActivity 4.67) -> PMID26560530-Compound-15
TGM2 (biochemical pActivity 4.74); REP (cellular pActivity 5.92) -> ISOINDIGO
TGM2 (biochemical pActivity 5.11) -> MT-4
TGM2 (biochemical pActivity 5.24); F13A1 (covalent); TGM3 (covalent) -> PD139572
TGM2 (biochemical pActivity 5.4) -> Dihydroisoxazole derivative 2
TGM2 (biochemical pActivity 6.0) -> Triazole derivative 1
TGM2 (biochemical pActivity 6.05) -> PD174447
TGM2 (biochemical pActivity 6.1) -> PD173588
TGM2 (biochemical pActivity 6.35) -> LDN-27219
TGM2 (biochemical pActivity 8.41) -> Acyl piperidine derivative 3
TGM2 (biochemical pActivity 8.68) -> Acyl piperidine derivative 2
TGM2 (covalent) -> PD137877
TGM2 (covalent) -> PD137879
TGM2 (covalent) -> PD137883
TGM2 (covalent) -> PD137887
TGM2 (covalent) -> PD137891
TGM2 (covalent) -> PD137895
TGM2 (covalent) -> PD137899
